Curated Gene Ontology annotations of one organism
Evidence codes: EXP inferred from experiment; ISS sequence or structural similarity

extracellular region (cellular component, GO:0005576)
- OPG201 (Interleukin-1-binding protein): located in, ISS
- OPG019 (Pro-vaccinia growth factor): located in, ISS

host cell cytoplasm (cellular component, GO:0030430)
- OPG137 (Protein OPG137): located in, ISS
- OPG096 (Protein OPG096): located in, ISS
- OPG135 (Virion membrane protein OPG135): located in, ISS
- OPG180 (DNA ligase): located in, ISS
- OPG146 (Protein OPG146): located in, ISS
- OPG088 (Glutaredoxin-2): located in, ISS
- OPG187 (B1 kinase): located in, ISS
- OPG045 (Apoptosis regulator OPG045): located in, ISS
- OPG044 (Protein K7): located in, ISS
- OPG112 (Late protein OPG112): located in, ISS
- OPG142 (Core protein OPG142): located in, ISS

host cell endoplasmic reticulum (cellular component, GO:0044165)
- OPG054 (Serine/threonine-protein kinase 2): located in, ISS

host cell endoplasmic reticulum membrane (cellular component, GO:0044167)
- OPG096: located in, ISS
- OPG057 (Envelope phospholipase OPG057): located in, ISS

host cell endoplasmic reticulum-Golgi intermediate compartment (cellular component, GO:0044172)
- OPG054: located in, ISS

host cell endosome (cellular component, GO:0044174)
- OPG056 (Protein OPG056): located in, ISS

host cell membrane (cellular component, GO:0033644)
- OPG019: located in, ISS
- OPG185 (Protein OPG185): located in, ISS
- OPG112: located in, ISS

host cell mitochondrial outer membrane (cellular component, GO:0044193)
- OPG045: located in, ISS

host cell nucleus (cellular component, GO:0042025)
- OPG146: located in, ISS
- OPG198 (Pseudokinase OPG198): located in, ISS

membrane (cellular component, GO:0016020)
- OPG125 (Scaffold protein OPG125): located in, ISS

viral membrane (cellular component, GO:0036338)
- OPG057: located in, ISS

virion membrane (cellular component, GO:0055036)
- OPG094 (Entry-fusion complex protein OPG094): located in, ISS
- OPG096: located in, ISS
- OPG135: located in, ISS
- OPG099 (Entry-fusion complex protein OPG094): located in, ISS
- OPG056: located in, ISS
- OPG105 (Cell surface-binding protein OPG105): located in, ISS
- OPG057: located in, ISS
- OPG155 (Envelope protein OPG155): located in, ISS
- OPG185: located in, ISS
- OPG190 (Protein OPG190): located in, ISS

3-beta-hydroxy-Delta5-steroid dehydrogenase (NAD+) activity (molecular function, GO:0003854)
- OPG174 (3 beta-hydroxysteroid dehydrogenase/Delta 5-->4-isomerase): enables, ISS

5'-3' RNA polymerase activity (molecular function, GO:0034062)
- OPG119 (DNA-directed RNA polymerase 18 kDa subunit): enables, ISS

ATP hydrolysis activity (molecular function, GO:0016887)
- OPG084 (RNA helicase NPH-II): enables, ISS

D-type glycerophospholipase activity (molecular function, GO:0004630)
- OPG057: enables, ISS

DNA binding (molecular function, GO:0003677)
- OPG118 (Early transcription factor 70 kDa subunit): enables, ISS

DNA polymerase activity (molecular function, GO:0034061)
- OPG071 (DNA polymerase): enables, ISS

dUTP diphosphatase activity (molecular function, GO:0004170)
- OPG046 (Deoxyuridine 5'-triphosphate nucleotidohydrolase): enables, ISS

mRNA 5'-triphosphate monophosphatase activity (molecular function, GO:0140818)
- OPG113 (mRNA-capping enzyme catalytic subunit): enables, ISS

methyltransferase cap1 activity (molecular function, GO:0004483)
- OPG102 (Cap-specific mRNA (nucleoside-2'-O-)-methyltransferase): enables, ISS

poly(A) RNA polymerase activity (molecular function, GO:1990817)
- OPG063 (Poly(A) polymerase catalytic subunit): enables, ISS

protein serine kinase activity (molecular function, GO:0106310)
- OPG187: enables, ISS

ribonucleoside-diphosphate reductase activity, thioredoxin disulfide as acceptor (molecular function, GO:0004748)
- OPG080 (Ribonucleoside-diphosphate reductase large subunit): enables, ISS

steroid Delta-isomerase activity (molecular function, GO:0004769)
- OPG174: enables, ISS

thymidine kinase activity (molecular function, GO:0004797)
- OPG101 (Thymidine kinase): enables, EXP PMID:17062140

uracil DNA N-glycosylase activity (molecular function, GO:0004844)
- OPG116 (Uracil-DNA glycosylase): enables, ISS

Organism: Vaccinia virus Ankara
